CSMD1
Homo sapiens, miEAA, NPInter mature

microRNAs (9):
hsa-miR-556-3p, hsa-miR-3163, hsa-miR-4272, hsa-miR-3173-3p, hsa-miR-216b-5p, hsa-miR-610, hsa-miR-877-3p, hsa-miR-3188, hsa-miR-3182
